Organism: Homo sapiens
Source: DISEASES (Jensen lab), knowledge channel; confidence from 1 to 5

Genes annotated directly (8):
- ACTG1 (actin gamma 1): confidence 2, AmyCo | confidence 4, AmyCo
- LGALS7 (galectin 7): confidence 2, AmyCo | confidence 4, AmyCo
- KRT1 (keratin 1): confidence 3, AmyCo | confidence 4, AmyCo; UniProtKB-KW | confidence 5, MedlinePlus
- GSN (gelsolin): confidence 4, AmyCo | confidence 5, MedlinePlus
- KRT14 (keratin 14): confidence 3, AmyCo | confidence 4, AmyCo; UniProtKB-KW | confidence 5, MedlinePlus
- KRT5 (keratin 5): confidence 3, AmyCo | confidence 4, AmyCo; UniProtKB-KW | confidence 5, MedlinePlus
- CDSN (corneodesmosin): confidence 4, AmyCo; UniProtKB-KW
- ACTB (actin beta): confidence 2, AmyCo | confidence 4, AmyCo

Genes annotated directly: confidence 5, MedlinePlus (127):
ABCA12 ADGRE2 AIRE ALDH18A1 ALOX12B ALOXE3 ANGPT1 AR ATP2A2 ATP2C1 ATP6AP1 ATP6AP2 ATP6V0A2 ATP6V1A ATP6V1E1 ATP7A BRAF BTNL2 CA12 CARD11 CARD14 CASP14 CCL2 CERS3 CLEC16A
CTC1 CTLA4 CTNNB1 CYLD CYP27B1 CYP4F22 EFEMP2 ELN ERBB3 ERCC6 ERCC8 F12 FBLN5 FERMT1 FGFR2 FGFR3 FLG FZD6 GSTM1 HLA-A HLA-B HLA-C HLA-DMB HLA-DPB1 HLA-DQA1
HLA-DQA2 HLA-DQB1 HLA-DQB2 HLA-DRA HLA-DRB1 HLA-DRB5 HRAS HS3ST6 HSPA1B ICOS IFNG IKBKG IKZF4 IL12B IL13 IL16 IL1B IL1RN IL2 IL23R IL2RA IL31RA IL4 KIT KLRK1
KNG1 KRAS KRT10 KRT13 KRT4 KRT81 KRT86 LIPN LTA LTBP4 MICA MIF MLPH MTHFR MYO5A MYOF NCSTN NIPAL4 NLRP1 NOS3 NOTCH4 NRAS OSMR PIK3CA PLG
PNPLA1 POFUT1 POGLUT1 PRDX5 PSEN1 PSENEN PTPN22 PYCR1 RAB27A RAET1L RSPO4 SERPING1 SH3BP2 SNAI2 STX17 TEK TERC TGM1 TGM5 TLR1 TNF TRAF1 TRAF3IP2 TSBP1 ULBP3
USB1 UVSSA

Genes annotated directly: confidence 5, MedlinePlus | confidence 4, UniProtKB-KW (27):
LAMA3 TINF2 ITGA6 SLURP1 NHP2 ITGB4 LAMC2 COL17A1 DSG4 DKC1 GJB4 COL7A1 LPAR6 GJB3 SPINK5 PLEC RECQL4 RTEL1 GJA1 TERT WRAP53 LIPH KRT17 LAMB3 KRT83
SMARCAD1 NOP10

Genes annotated directly: confidence 4, UniProtKB-KW (75):
DST, ODC1, PHF6, TYMS, MBTPS2, ANAPC1, AHSG, TRPM4, ACD, PERP, GJB6, LSS, CRIPT, WNT10A, RPL21, KRT6C, AAGAB, ANTXR1, FOXN1, DPH2, KRT6B, C3orf52, KDSR, SOX18, RSPO1,
SASH1, KRT6A, RBM28, CAST, SNAP29, DSC3, KRT16, ARHGAP36, ITGA3, SMARCA2, RHBDF2, DSP, POC1A, DPH1, DCAF17, AQP5, KRT71, GJB2, KRT85, EPS8L3, TUFT1, SERPINB7, EDNRA, KRT9, TRPV3,
CDH3, LORICRIN, KRT74, HR, VPS33B, ST14, KLHL24, ZPR1, KRT25, JUP, CD151, EXPH5, APCDD1, DNA2, TAT, KANK2, ENOSF1, ABCB6, DSG1, DCLRE1B, SNRPE, POMP, CTSC, SMARCB1, PARN

Genes annotated directly: confidence 4, AmyCo (11):
APOA1 APCS C9 CST3 APOE C3 ACTA2 APOA4 INS LAMA1 SERPINA1

Further genes annotated to more specific terms (201):
AARS1, ABCC2, ABCC6, ABCC9, ABHD5, ADA2, ADAMTS2, ADRA2A, AEBP1, AGPAT2, AKT2, ALDH3A2, ANTXR2, AP3B1, AP3D1, ARHGAP31, ARID1A, ARID1B, ARID2, ARX, ASXL1, ATM, B3GALT6, B4GALT7, BARD1,
BCS1L, BLOC1S3, BLOC1S5, BLOC1S6, BRCA1, BRCA2, BRIP1, BSCL2, C1R, C1S, CARS1, CASP8, CAV1, CAVIN1, CDH1, CHEK2, CHRNA1, CHRND, CHRNG, CHST14, CIDEC, CLCF1, COL12A1, COL1A1, COL1A2,
COL3A1, COL5A1, COL5A2, CRLF1, CTNND1, CYP19A1, DCT, DDB2, DLL4, DNAJC21, DNMT3A, DOCK6, DPF2, DSE, DTNBP1, ECM1, EDA, EDAR, EDARADD, EFL1, EOGT, ERCC1, ERCC2, ERCC3, ERCC4,
ERCC5, EVC, EVC2, FKBP14, FLNA, FOXL2, FRAS1, FREM2, GNAQ, GNAS, GPR143, GRIP1, GTF2E2, GTF2H5, H19, HCCS, HPS1, HPS3, HPS4, HPS5, HPS6, HSD17B3, HSD17B4, IFT122, IFT43,
ITPKC, KAT6B, KCNJ6, KCTD1, LEMD3, LIFR, LIPE, LMNA, LMX1B, LRMDA, LSP1, LYST, LZTR1, MAP2K1, MAP2K2, MAP3K1, MARS1, MC1R, MEFV, MITF, MPLKIP, MRE11, MT-TS1, MVK, NBN,
NF1, NF2, NFKBIA, NLRP3, NOTCH1, NSDHL, OCA2, OTULIN, PALB2, PCYT1A, PEPD, PLCG2, PLIN1, PLOD1, POLH, PORCN, PPARG, PRDM5, PRKAR1A, PSMB8, PTCH1, PTEN, PTPN11, RAD51, RAD51C,
RAF1, RAPSN, RBPJ, RMRP, RNF113A, RUNX1, SAA1, SAA2, SBDS, SETBP1, SLC24A5, SLC2A10, SLC39A13, SLC45A2, SMARCA4, SMARCC2, SMARCE1, SOX11, SOX4, SPRED1, SRP54, SRSF2, STIM1, STING1, STK11,
SUFU, TARS1, TBC1D24, TET2, THBS2, TNFRSF1A, TNXB, TOX3, TP53, TP63, TREM2, TRPS1, TSC1, TSC2, TYR, TYROBP, TYRP1, UBE3B, VHL, WDR19, WDR35, XPA, XPC, XRCC2, XRCC3,
ZNF469

Term: integumentary system disease
A disease of anatomical entity that is located in the integumentary system comprising the skin and its appendages.
Identifier: DOID:16
Parent terms: is a disease of anatomical entity
Child terms with annotated genes: integumentary system benign neoplasm (7); integumentary system cancer (8); skin disease (449); nail disease (12); hair disease (112)
